Curated Gene Ontology annotations of one organism
Evidence codes: ISS sequence or structural similarity

mitochondrial inner membrane (cellular component, GO:0005743)
- MT-CYB (Cytochrome b): located in, ISS

Organism: Microtus canicaudus
